Set: GUANYL-NUCLEOTIDE EXCHANGE FACTOR COMPLEX
Species: Homo sapiens
Database: Enrichr library COMPARTMENTS Curated 2025
Set type: proteins located in a subcellular compartment
Resource: https://compartments.jensenlab.org/Search

Genes (14):
- DOCK1 (dedicator of cytokinesis 1)
- EIF2B3 (eukaryotic translation initiation factor 2B subunit gamma)
- ELMO1 (engulfment and cell motility 1)
- KNDC1 (kinase non-catalytic C-lobe domain containing 1)
- LAMTOR1 (late endosomal/lysosomal adaptor, MAPK and MTOR activator 1)
- LAMTOR2 (late endosomal/lysosomal adaptor, MAPK and MTOR activator 2)
- LAMTOR3 (late endosomal/lysosomal adaptor, MAPK and MTOR activator 3)
- LAMTOR4 (late endosomal/lysosomal adaptor, MAPK and MTOR activator 4)
- LAMTOR5 (late endosomal/lysosomal adaptor, MAPK and MTOR activator 5)
- PDE3B (phosphodiesterase 3B)
- RGPD1 (RANBP2 like and GRIP domain containing 1)
- RIC1 (RIC1 partner of RAB6A GEF complex)
- SMCR8 (SMCR8-C9orf72 complex subunit)
- WDR41 (WD repeat domain 41)
